# NEDD8 conjugating enzyme activity

Organism: Mus musculus
Source: Gene Ontology annotations
Aspect: molecular function
Evidence codes: EXP inferred from experiment; IEA electronic annotation; ISO sequence orthology; ISS sequence or structural similarity

Isoenergetic transfer of NEDD8 from one protein to another via the reaction X-NEDD8 + Y = Y-NEDD8 + X, where both the X-NEDD8 and Y-NEDD8 linkages are thioester bonds between the C-terminal amino acid of NEDD8 and a sulfhydryl side group of a cysteine residue.

Genes annotated directly (2):
- Ube2f (ubiquitin-conjugating enzyme E2F (putative)): enables, EXP PMID:19250909; IEA; ISO
- Ube2m (ubiquitin-conjugating enzyme E2M): enables, IEA; ISS

Identifier: GO:0061654
Parent terms: is a NEDD8 transferase activity; is a ubiquitin-like protein conjugating enzyme activity
